# Fibroblasts, Kidney

Organism: Mus musculus
Source: singleCellBase
Tissue: Kidney

Markers, PMID 29622724 (2):
- Cdca3 (cell division cycle associated 3)
- Plac8 (placenta-specific 8)

Markers, PMID 31689386 (1):
Dcn

Markers, PMID 32571916 (1):
- Pdgfrb (platelet derived growth factor receptor, beta polypeptide)

Papers: Single-cell transcriptomics of the Mouse kidney reveals potential cellular targets of kidney disease | Single-Cell Profiling Reveals Sex, Lineage, and Regional Diversity in the Mouse Kidney | Cell profiling of mouse acute kidney injury reveals conserved cellular responses to injury
